Sudden Infant Death
Homo sapiens, Harmonizome dataset HuGE Navigator Gene-Phenotype Associations

Set type: phenotype
Association: gene-phenotype associations by automated GWAS curation
Measurement: genetic association by text-mining

Genes (70):
ADCYAP1, ADRB1, APOE, AQP4, ASCL1, BDNF, BMP2, CAV3, CD14, COMT, CPT1A, CPT2, CXCL8, CYP1A1, DBH, ECE1, EDN1, EN1, FEV, FMO3, G6PC1, GCK, GJA1, GNB3, GSTT1,
HSPD1, HTR2A, IFNG, IL10, IL1A, IL1B, IL1RN, IL4, IL6, KCND3, KCNE1, KCNE2, KCNH2, KCNJ2, KCNQ1, MAOA, MT-ND1, MT-ND3, NOS1AP, P2RY1, PHOX2A, PHOX2B, RET, SCN1B, SCN2B,
SCN3B, SCN4B, SCN5A, SFTPA1, SFTPA2, SFTPD, SLC37A4, SLC6A3, SLC6A4, SLC9A3, SNTA1, SSTR2, TGFB1, TH, TLX3, TNF, TPH2, TSPYL1, UCP1, VEGFA
